# anterograde dendritic transport

Organism: Canis lupus familiaris
Source: Gene Ontology annotations
Aspect: biological process
Evidence codes: IEA electronic annotation

The directed movement of organelles or molecules along microtubules from the cell body toward the postsynapse in dendrites.

Genes annotated directly (1):
- RAB17 (RAB17, member RAS oncogene family): involved in, IEA

Further genes annotated to more specific terms (6):
STAU1 KIF17 KIF3B STAU2 KIFAP3 KIF5B

Identifier: GO:0098937
Parent terms: is a dendritic transport
Child terms with annotated genes: anterograde dendritic transport of messenger ribonucleoprotein complex (2); anterograde dendritic transport of neurotransmitter receptor complex (4)
